Organism: Homo sapiens
Source: miEAA, miRPathDB GO Biological process mature

microRNAs (1):
hsa-miR-9-5p

microRNA set: cerebral cortex neuron differentiation
